Curated Gene Ontology annotations of one organism
Evidence codes: ISS sequence or structural similarity

extracellular region (cellular component, GO:0005576)
- MSTN (Growth/differentiation factor 8): located in, ISS

mitochondrial inner membrane (cellular component, GO:0005743)
- MT-CYB (Cytochrome b): located in, ISS

myoblast migration involved in skeletal muscle regeneration (biological process, GO:0014839)
- MSTN: involved in, ISS

positive regulation of lamellipodium assembly (biological process, GO:0010592)
- MSTN: involved in, ISS

positive regulation of macrophage chemotaxis (biological process, GO:0010759)
- MSTN: involved in, ISS

identical protein binding (molecular function, GO:0042802)
- MSTN: enables, ISS

Organism: Taurotragus derbianus
